Organism: Gallus gallus
Source: Gene Ontology annotations
Aspect: biological process
Evidence codes: IBA biological aspect of ancestor; IEA electronic annotation

Genes annotated directly: involved in, IBA; IEA (5):
SENP1, SENP2, SENP6, SENP7, USPL1

GO term: protein desumoylation
The process in which a SUMO protein (small ubiquitin-related modifier) is cleaved from its target protein.
Identifier: GO:0016926
Synonyms: desumoylation; protein desumolation
Parent terms: is a peptidyl-lysine modification; is a protein modification by small protein removal
